Gene set: PC(dm18:1(9Z)/dm18:0)
Species: Homo sapiens
Database: Harmonizome dataset HMDB Metabolites of Enzymes
Link: http://www.hmdb.ca/metabolites/HMDB11332
Set type: metabolite
Association: protein-metabolite associations by manual literature curation
Measurement: association by literature curation

Genes (44):
ATP10A, ATP10B, ATP10D, ATP11A, ATP11B, ATP11C, ATP8A1, ATP8A2, ATP8B1, ATP8B2, ATP8B3, ATP8B4, ATP9A, CEPT1, CHPT1, LCAT, LPCAT1, LPCAT2, LPCAT3, LRAT, PCTP, PLA2G10, PLA2G12A, PLA2G1B, PLA2G2A,
PLA2G2C, PLA2G2D, PLA2G2E, PLA2G2F, PLA2G3, PLA2G4A, PLA2G5, PLD1, PLD2, PLD3, PLD4, PLSCR1, PLSCR2, PLSCR3, PLSCR4, PLSCR5, PLTP, SGMS1, SGMS2
